Disease: congenital bile acid synthesis defect 6
Species: Homo sapiens
Database: GenCC gene-disease validity submissions
Identifier: MONDO:0015015

Genes (1):
- ACOX2 (acyl-CoA oxidase 2): limited (autosomal recessive, Ambry Genetics); definitive (autosomal recessive, ClinGen) PMID:8387517 PMID:8943006; limited (autosomal recessive, Labcorp Genetics (formerly Invitae)) PMID:27647924 PMID:27884763; strong (autosomal recessive, PanelApp Australia) PMID:27647924 PMID:27884763
